protein export from nucleus
Mus musculus, Gene Ontology annotations

The directed movement of a protein from the nucleus into the cytoplasm.

Identifier: GO:0006611
Synonyms: protein export from cell nucleus; protein export out of nucleus; protein transport from nucleus to cytoplasm; protein-nucleus export
Parent terms: is a intracellular protein transport; is a nuclear export
Aspect: biological process
Evidence codes: IBA biological aspect of ancestor; IDA direct assay; IEA electronic annotation; IMP mutant phenotype; ISO sequence orthology; ISS sequence or structural similarity

Genes annotated directly (24):
- Hspa9 (heat shock protein family A (Hsp70) member 9): acts upstream of or within, IDA PMID:11900485
- Ankle1 (ankyrin repeat and LEM domain containing 1): involved in, IEA; ISO
- Xpo7 (exportin 7): involved in, IBA; IEA; ISO
- Xpo5 (exportin 5): acts upstream of or within, IDA PMID:12426392 | involved in, IEA; ISO
- Tgfb1 (transforming growth factor, beta 1): involved in, IEA; ISO
- Sfn (stratifin): involved in, IDA PMID:18606808
- Strada (STE20-related kinase adaptor alpha): involved in, ISS; IBA; IEA; ISO
- Stradb (STE20-related kinase adaptor beta): involved in, ISS; IBA; IEA; ISO
- Ahcyl1 (S-adenosylhomocysteine hydrolase-like 1): acts upstream of or within, IDA PMID:19224921
- Gsk3b (glycogen synthase kinase 3 beta): acts upstream of or within, IDA (occurs in regular ventricular cardiac myocyte; occurs in heart ventricle) PMID:11782539
- Xpo4 (exportin 4): acts upstream of or within, ISO | involved in, IBA; ISO
- Desi1 (desumoylating isopeptidase 1): involved in, IBA; IEA; ISO
- Frat1 (frequently rearranged in advanced T cell lymphomas): acts upstream of or within, IDA (occurs in embryonic stem cell) PMID:22064483
- Xpo6 (exportin 6): acts upstream of or within, ISO | involved in, IMP PMID:22323606; IEA; IBA; ISO
- Chp1 (calcineurin-like EF hand protein 1): involved in, ISS
- Nxt1 (NTF2-related export protein 1): acts upstream of or within, IDA PMID:10567585
- Egr2 (early growth response 2): involved in, IDA PMID:17938205
- Rasl2-9 (RAS-like, family 2, locus 9): acts upstream of or within, ISO | involved in, IBA; ISO
- Xpo1 (exportin 1): acts upstream of or within, IMP (occurs in neuron) PMID:11092755; IDA PMID:11796723; IDA PMID:12446771; IMP PMID:15767664; 8 more | involved in, IDA PMID:18606808; IEA; ISO
- Ran (RAN, member RAS oncogene family): acts upstream of or within, ISO | involved in, ISS; IBA; IEA; ISO
- Pkd1 (polycystin 1, transient receptor potential channel interacting): involved in, IMP PMID:20181743
- Cchcr1 (coiled-coil alpha-helical rod protein 1): acts upstream of or within, IDA PMID:16141233 | involved in, IBA
- Calr (calreticulin): involved in, IEA; ISO
- Nup214 (nucleoporin 214): acts upstream of or within, ISO

Genes annotated directly: involved in, IBA (6):
Nup160, Nup88, Cse1l, Ranbp3l, Ranbp3, Ranbp17

Genes annotated directly: involved in, ISO (5):
Smurf1, Nutf2, Adar, Tpr, 1700009N14Rik

Shown not to apply (1):
- Tpr : involved in, ISS
